Organism: Homo sapiens
Source: Harmonizome dataset DISEASES Text-mining Gene-Disease Association Evidence Scores
Set type: disease
Association: gene-disease associations from automated text-mining of biomedical literature
Measurement: association by text-mining

Genes (47):
- GLDC (glycine decarboxylase)
- GCSH (glycine cleavage system protein H)
- AMT (aminomethyltransferase)
- BOLA3 (bolA family member 3)
- NICN1 (nicolin 1, tubulin polyglutamylase complex subunit)
- LIPT2 (lipoyl(octanoyl) transferase 2)
- GLRX5 (glutaredoxin 5)
- LIAS (lipoic acid synthetase)
- SUOX (sulfite oxidase)
- LIPT1 (lipoyltransferase 1)
- GLRB (glycine receptor beta)
- DLD (dihydrolipoamide dehydrogenase)
- NFU1 (NFU1 iron-sulfur cluster scaffold)
- ACADM (acyl-CoA dehydrogenase medium chain)
- ARHGEF9 (Cdc42 guanine nucleotide exchange factor 9)
- GLRA1 (glycine receptor alpha 1)
- PNPO (pyridoxamine 5'-phosphate oxidase)
- ALDH7A1 (aldehyde dehydrogenase 7 family member A1)
- SPR (sepiapterin reductase)
- SHMT2 (serine hydroxymethyltransferase 2)
- GPHN (gephyrin)
- ASL (argininosuccinate lyase)
- TALDO1 (transaldolase 1)
- SLC2A1 (solute carrier family 2 member 1)
- ALDH5A1 (aldehyde dehydrogenase 5 family member A1)
- PHGDH (phosphoglycerate dehydrogenase)
- PMM2 (phosphomannomutase 2)
- TRPV6 (transient receptor potential cation channel subfamily V member 6)
- NDUFAB1 (NADH:ubiquinone oxidoreductase subunit AB1)
- SHMT1 (serine hydroxymethyltransferase 1)
- ASS1 (argininosuccinate synthase 1)
- MMUT (methylmalonyl-CoA mutase)
- ALDH2 (aldehyde dehydrogenase 2 family member)
- FABP3 (fatty acid binding protein 3)
- OAT (ornithine aminotransferase)
- GC (GC vitamin D binding protein)
- CYP2C19 (cytochrome P450 family 2 subfamily C member 19)
- CS (citrate synthase)
- LAMA2 (laminin subunit alpha 2)
- MAG (myelin associated glycoprotein)
- GRIN2B (glutamate ionotropic receptor NMDA type subunit 2B)
- GLUL (glutamate-ammonia ligase)
- TH (tyrosine hydroxylase)
- HEXA (hexosaminidase subunit alpha)
- G6PC1 (glucose-6-phosphatase catalytic subunit 1)
- MMD (monocyte to macrophage differentiation associated)
- IDH2 (isocitrate dehydrogenase (NADP(+)) 2)

Gene set: glycine encephalopathy
An amino acid metabolic disorder that involves abnormally high levels of the amino acid glycine in bodily fluids and tissues. (Human Disease Ontology, DOID_9268)
